Organism: Mus musculus
Source: Gene Ontology annotations
Aspect: biological process
Evidence codes: IEA electronic annotation; ISO sequence orthology

Genes annotated directly (4):
- Ppp1r9b (protein phosphatase 1, regulatory subunit 9B): involved in, ISO; IEA
- Tspan18 (tetraspanin 18): acts upstream of or within, ISO (has input Orai1) PMID:30573509
- Gga1 (golgi associated, gamma adaptin ear containing, ARF binding protein 1): involved in, IEA
- Kif1b (kinesin family member 1B): involved in, ISO

Further genes annotated to more specific terms (278):
Abca12, Actn2, Adam22, Adcy6, Adipoq, Ager, Akt1, Akt2, Amn, Ank1, Ank2, Ank3, Anxa2, Ap3b1, Ap4m1, Arf6, Arfrp1, Arl13a, Arl13b, Arl3, Arl6, Arl6ip5, Atp1b1, Atp1b3, Atp2c2,
Atp6ap1, Bag4, Bbip1, Bbs1, Bbs2, Bloc1s6, Blzf1, Bsg, C1ql2, C1ql3, C2cd5, Cacnb2, Cacnb3, Cacng2, Cacng3, Cacng7, Camk2a, Cask, Cav3, Ccdc88a, Cd81, Cdh1, Clip1, Cln3, Clstn1,
Cnih3, Crb3, Dchs1, Dennd4c, Dlg1, Dlg2, Dlg3, Dlg4, Dpp10, Dpp6, Dtnbp1, Duoxa1, Duoxa2, Efr3a, Efr3b, Ehd1, Ehd2, Ehd3, Ehd4, Emp2, Epb41l3, Epha2, Erbb2, Erbb4, Errfi1,
Exoc4, Exoc5, Exoc7, Ezr, F11r, Fcer1g, Fcho2, Fgf13, Flna, Flot1, Flot2, Frmd8, Fyb1, Fyb2, Gak, Gas6, Gga2, Gga3, Git1, Gnai1, Golga4, Golga7, Golph3, Golph3l, Gphn,
Gpr158, Gpr179, Gpsm2, Grin1, Grin2a, Grin2c, Grip1, Grip2, Hsp90b1, Hycc1, Hycc2, Ift20, Ift80, Ikbkb, Ilk, Inpp5k, Itgb1bp1, Jup, Kat2a, Kcnb1, Kcnb2, Kcnip3, Kcnip4, Kif13a, Krt18,
L1cam, Lama5, Large1, Lgi1, Lhfpl4, Lpar1, Lrp6, Lrrc7, Macf1, Map7, Mapk10, Mesd, Mex3b, Mfsd8, Mrap, Mrap2, Myadm, Mylk, Myo1f, Myo5a, Myo5b, Negr1, Neto1, Neto2, Nfasc,
Nherf1, Nherf2, Nherf4, Nkd2, Nptx1, Nptx2, Nptxr, Nrxn3, Nsf, Nsg1, Nubp1, Olfm2, Optn, P2ry1, Pacs1, Pacs2, Pacsin1, Palm, Pals1, Pdzk1, Pgap2, Phaf1, Pigw, Pip5k1a, Pkp2,
Pkp3, Plekhf1, Ppil2, Pram1, Prepl, Prkaa1, Prkci, Prkcz, Prkg2, Prph2, Ptch1, Rab10, Rab11a, Rab11fip3, Rab13, Rab26, Rab29, Rab31, Rab34, Rab7, Rab8a, Rabep1, Rac1, Ramp1, Ramp2,
Ramp3, Rap1a, Rapsn, Rdx, Rhbdf2, Rilpl1, Rilpl2, Rock1, Rock2, S100a10, Sacm1l, Scarb2, Scn3b, Sco1, Scp2, Scrib, Sesn2, Skap1, Slc1a1, Slc4a1, Slmap, Smurf1, Snap23, Snap47, Snx27,
Sorl1, Sptbn1, Sptbn4, Stx11, Stx3, Stx4a, Stxbp1, Sys1, Sytl2, Tesc, Tm9sf5, Tmed2, Tmem150a, Tmem88, Tnf, Tnfrsf1a, Tpbg, Trarg1, Trip11, Tsc2, Tspan14, Tspan15, Tspan33, Tspan5, Ttc7,
Ttc7b, Ttc8, Tub, Umod, Vamp2, Vamp3, Vamp4, Vamp5, Vamp7, Vps35, Vwc2, Washc1, Wdr19, Wdr24, Wdr44, Wdr59, Wdr72, Wnk3, Ypel4, Zdhhc2, Zdhhc22, Zdhhc23, Zdhhc3, Zdhhc4, Zdhhc5,
Zdhhc7, Zdhhc8, Zfyve27

GO term: protein localization to cell periphery
A process in which a protein is transported to, or maintained in, the cell periphery.
Identifier: GO:1990778
Parent terms: is a intracellular protein localization
Child terms with annotated genes: protein localization to plasma membrane raft (7); protein localization to plasma membrane (217); protein localization to cell cortex (4); neurotransmitter receptor transport to plasma membrane (24); protein localization to basolateral plasma membrane (2); protein localization to ciliary membrane (16); protein localization to postsynaptic membrane (51); protein localization to cleavage furrow (3)
